regulation of asymmetric cell division (GO:0009786)
Drosophila melanogaster, FlyEnrichr library GO Biological Process GeneRIF

Set type: genes linked to the term through PubMed papers that mention both

Genes (10):
- mira (miranda)
- pon (partner of numb)
- scrib (scribble)
- erm (earmuff)
- stau (staufen)
- Klp10A (Kinesin-like protein at 10A)
- numb (numb)
- cno (canoe)
- Rok (Rho kinase)
- Pkn (Protein kinase N)
